Organism: Homo sapiens
Source: GenCC gene-disease validity submissions

Genes (1):
- REST (RE1 silencing transcription factor): limited (autosomal dominant, Ambry Genetics); strong (autosomal dominant, Labcorp Genetics (formerly Invitae)) PMID:9771705 PMID:26551668; moderate (autosomal dominant, G2P) PMID:26551668; strong (autosomal dominant, PanelApp Australia) PMID:26551668 PMID:28686854

Disease: Wilms tumor 6
Identifier: MONDO:0014779
